Disease: congenital fibrosis of the extraocular muscles 5
Species: Rattus norvegicus
Database: Rat Genome Database disease ontology annotations
Description: A congenital fibrosis of the extraocular muscles that has material basis in homozygous or compound heterozygous mutation in the COL25A1 gene on chromosome 4q25.
Identifier: DOID:0081020
Synonyms: CFEOM5; COL25A1-RELATED CONDITION; congenital fibrosis of extraocular muscles 5
Parent terms: is a autosomal recessive disease; is a congenital fibrosis of the extraocular muscles; is a Hereditary Eye Diseases
Evidence codes: ISO sequence orthology

Genes annotated directly (1):
- Col25a1 (collagen type XXV alpha 1 chain): ISO from OMIM; ISO from ClinVar PMID:25500261
